Organism: Homo sapiens
Source: GeneSigDB
Tissue: Immune
Study organism: Human
Platform: N/A
Source paper: PMID 20460173, ImmPortTGF-betaFamilyMembers1

Genes (33):
GDF9, TGFB2, INHBB, LEFTY1, BMP6, BMP8A, GDF10, LEFTY2, BMP15, BMP8B, BMP2, BMP1, INHBA, GDF15, GDF1, TGFB3, GDF6, BMP4, GDF2, GDF5, INHBC, BMP7, TGFB1, BMP5, GDF7,
GDF11, GDNF, GDF3, BMP3, BMP10, NODAL, INHBE, INHA

Signature: Immune_Kong10_33genes_ImmPort_TGF-betaFamilyMembers
ImmPort genelist of cytokines: TGF-beta Family Members 40504
